Organism: Homo sapiens
Source: ChEA3 tissue library, lung
Content: genes co-expressed with the factor in samples of this tissue

Co-expressed genes (300):
TNFRSF1B ARID5A TAP1 PNRC1 LCP1 GBP2 LAPTM5 CYTH1 PTGER4 PIK3R5 MYO1G RAB8B RASSF5 SMAP2 CD53 NOD2 IL10RA PIM1 IRF1 PLEKHO2 PIK3IP1 BTG1 CORO7 ITGB2 IKZF1
CYTIP HLA-B ADGRE5 HLA-C PREX1 ADORA2A NFKB1 IRF8 PDE4A PIK3AP1 CCDC69 ITPKB DOCK2 ARHGEF3 RPS6KA1 HCLS1 SARAF HECA SYTL3 SNX20 LCP2 PRKCH INPP5D PPP1R16B RIN3
SLA STAT5B ALOX5AP FYN HBP1 LRRC8C DEF6 IL2RG DUSP1 STK10 PTK2B KCNA3 SELPLG CSGALNACT2 ARHGAP30 DENND1C MGAT1 ITGAL PPP3CC CDC42SE2 DUSP2 RALGDS RNF166 RASGRP1 LSP1
MGAT4A ZFP36L2 FGR GYPC PARVG ARHGAP25 PHF1 RNASET2 RORA UBE2D3 STX11 MAP3K8 FGD3 PLCL2 CD300A APBB1IP SLC2A3 IL21R RHBDD2 JAML SAMSN1 THEMIS2 PPM1M CREBRF TERF2IP
EVI2A EVI2B RHOH GMIP FOXO1 TSC22D3 HLA-E TANK CYLD ARHGAP45 PDE4B MYO1F HLA-A PRDM1 GNA13 DPEP2 CLEC2B ACAP1 TRAF1 NFATC2 LITAF NFATC1 C3AR1 P2RY10 ELF1
SNAI3 SRGN CCSER2 RP11-61L23.2 FNBP1 TBC1D10A ELMO1 RASSF1 RASAL3 MAP3K3 RCSD1 BMAL1 BTN3A1 RELB PTPN6 NCKAP1L GLIPR2 SESN1 IRF4 HERPUD2 MAT2B IL16 GPR137B SASH3 LPXN
GNG2 TPP1 ELMO2 DNAJB9 KMT2E SPATA13 KCNAB2 RNF38 ID2 CREM SERPINB9 PIK3R1 TASL GGA2 SIAH2 CYRIA GFI1 ARHGAP9 DEDD2 MOB3A SUN2 MVB12B SNRK RNF149 FAM78A
SIPA1 BATF SH2D3C ORAI1 PTPN22 KLF6 PTPRC RFTN1 RUNX3 ADA2 CD5 CYTH4 ZHX2 ABCG1 CYFIP2 SH2D2A CASP1 GMFG MAN2B1 CD96 FLI1 IL2RB PIM2 ELL ICOS
HLA-DPA1 GCH1 MAP4K1 ITM2A ADAM8 CD37 TXNIP CHST11 GNAI2 DUSP10 TAGAP IRF2 WIPF1 JAK1 CD48 CD7 FAM53B PIK3CG NFIL3 TRPV2 WTAP PIM3 TAPBP PIK3CD ISG20
S1PR4 GRB2 APOL3 ARHGEF6 FAS ARF6 GPR183 CNOT8 SKAP1 FCGR3A TMC6 TNF NR4A2 IL10RB CHST7 TREX1 AC125232.1 ARRDC2 ARHGDIB TOMM20P2 OASL VSIR PNRC2 P2RY8 HCK
TIFA TNIP2 PHF11 TMEM273 DOCK8 CCDC88B PITPNC1 JUNB CCR1 SLAMF1 B3GNT2 MYD88 TBX21 CEACAM21 RAC2 ARAP2 DOK2 TNFRSF14 CXCR4 CTSS DAZAP2 EIF4E3 IL12RB2 CD52 GIMAP4
CD247 HLA-DPB1 CD86 MARCO OSCAR ITGAM TNFAIP3 RETREG3 UBE2L6 SLC71A1 TGFBR3 HLA-DRA LEPROTL1 NCF1 CD4 C1orf162 ITK N4BP2L1 LDLRAD4 ZNF831 IL18RAP PILRA CELF2 GTPBP1 HLA-DRB1

Transcription factor: STAT5A (signal transducer and activator of transcription 5A)
